# GOBP_NEGATIVE_REGULATION_OF_LEUKOCYTE_MEDIATED_IMMUNITY

Organism: Mus musculus
Source: MSigDB 2026.2.Mm, GO biological process

negative regulation of leukocyte mediated immunity

Members (90):
4930438A08Rik, Abr, Ahr, Arg1, Arrb2, Bcl6, Bcr, Bst2, C4bp, Ccr2, Cd274, Cd300a, Cd46, Cd80, Cd84, Cd96, Ceacam1, Clec12b, Clec2d, Clec4g, Cr1l, Cr2, Crk, Cx3cr1, Dusp22,
Fbxo38, Fcgr2b, Foxf1, Foxj1, Foxp3, Gfer, Grb2, Havcr2, Hfe, Hmox1, Ifnb1, Igf2, Il13ra2, Il20rb, Il4i1, Il7r, Inpp5d, Jak3, Klhl22, Klrb1b, Klrd1, Klre1, Lag3, Lao1, Lgals9,
Mapk3, Muc4, Nckap1l, Ndfip1, Nectin2, Nectin4, Nod2, Parp3, Pdcd1, Ppp3cb, Prkaa1, Ptpn6, Ptprc, Pvr, Rabgef1, Serpinb9, Serpinb9b, Serpinb9c, Serpinb9d, Serpinb9e, Serpinb9f, Serpinb9g, Serpinb9h, Sh2d1b1, Sh2d1b2,
Slamf1, Smad7, Spi1, Spn, Susd4, Tap1, Tap2, Tbx21, Tgfb1, Tigit, Ufl1, Usp5, Vsir, Ywhag, Zp3r

Exact source: GO:0002704
